GO term: acylglycerone-phosphate reductase (NADP+) activity
Species: Rattus norvegicus
Database: Gene Ontology annotations
Description: Catalysis of the reaction: 1-hexadecanoyl-sn-glycero-3-phosphate + NADP+ = 1-hexadecanoylglycerone 3-phosphate + H+ + NADPH.
Identifier: GO:0000140
Synonyms: 1-acyldihydroxyacetone-phosphate reductase activity
Parent terms: is a oxidoreductase activity, acting on the CH-OH group of donors, NAD or NADP as acceptor
Aspect: molecular function
Evidence codes: IEA electronic annotation; ISO sequence orthology; ISS sequence or structural similarity

Genes annotated directly (1):
- Dhrs7b (dehydrogenase/reductase 7B): enables, IEA; ISS; ISO
